schwannomatosis 2
Drosophila melanogaster, Alliance of Genome Resources disease annotations

A schwannomatosis that has material basis in germline heterozygous mutation in the LZTR1 gene on chromosome 22q11.2.

Identifier: DOID:0070481
Synonyms: LZTR1-related schwannomatosis; SWN2
Parent terms: is a schwannomatosis
Evidence codes: IEA electronic annotation

Associated genes (1):
- Lztr1 (Leucine zipper like transcription regulator 1): implicated via orthology, IEA based on LZTR1 (Hsa)
